Compound: Laudanosine
Species: Homo sapiens
Database: DSigDB
Evidence: Therapeutic Target Database

Antagonist (3):
CHRNB2, CHRNA7, CHRFAM7A

Inhibitor (1):
- CPB2 (carboxypeptidase B2)

Drug s (1):
- CPB2 (carboxypeptidase B2)
